Organism: Xenopus tropicalis
Source: Gene Ontology annotations
Aspect: molecular function
Further genes annotated only to more specific terms: 587
Evidence codes: IEA electronic annotation

Genes annotated directly (3):
- thtpa (thiamine triphosphatase): enables, IEA
- prune1 (prune exopolyphosphatase 1): enables, IEA
- nudt4 (nudix hydrolase 4): enables, IEA

GO term: pyrophosphatase activity
Catalysis of the hydrolysis of a pyrophosphate bond (diphosphate bond) between two phosphate groups.
Identifier: GO:0016462
Parent terms: is a hydrolase activity, acting on acid anhydrides, in phosphorus-containing anhydrides
Child terms with annotated genes: endopolyphosphatase activity (1); diacylglycerol diphosphate phosphatase activity (2); acylphosphatase activity (3); apyrase activity (3); exopolyphosphatase activity (1); inorganic diphosphate phosphatase activity (4); dinucleotide phosphatase activity (4); diphosphoinositol-polyphosphate diphosphatase activity (1); bis(5'-nucleosyl)-tetraphosphatase activity (1); coenzyme A diphosphatase activity (6); nucleoside diphosphate phosphatase activity (15); ribonucleoside triphosphate phosphatase activity (535); DNA 5'-adenosine monophosphate hydrolase activity (1); mRNA 5'-diphosphatase activity (1); bis(5'-adenosyl)-hexaphosphatase activity (1); bis(5'-adenosyl)-pentaphosphatase activity (1); nucleoside triphosphate diphosphatase activity (7); adenosine-tetraphosphatase activity (1); ADP-ribose diphosphatase activity (6); bis(5'-adenosyl)-triphosphatase activity (2); CDP-glycerol diphosphatase activity (2); thiamine triphosphate phosphatase activity (2); GDP-mannose hydrolase activity (1); isoprenoid diphosphate phosphatase activity (1); DNA-3'-diphospho-5'-guanosine diphosphatase activity (1); mRNA 5'-triphosphate monophosphatase activity (1); 5'-(N(7)-methyl 5'-triphosphoguanosine)-[mRNA] diphosphatase activity (1); 5'-(N(7)-methylguanosine 5'-triphospho)-[mRNA] hydrolase activity (5)
